# 3'-phosphoadenosine 5'-phosphosulfate metabolic process

Organism: Bos taurus
Source: Gene Ontology annotations
Aspect: biological process
Evidence codes: IEA electronic annotation

The chemical reactions and pathways involving 3'-phosphoadenosine 5'-phosphosulfate, a naturally occurring mixed anhydride. It is an intermediate in the formation of a variety of sulfo compounds in biological systems.

Genes annotated directly (1):
- SULT1C3 (sulfotransferase family, cytosolic, 1C, member 3): involved in, IEA

Further genes annotated to more specific terms (2):
- PAPSS1 (3'-phosphoadenosine 5'-phosphosulfate synthase 1)
- PAPSS2 (3'-phosphoadenosine 5'-phosphosulfate synthase 2)

Identifier: GO:0050427
Synonyms: 3'-phosphoadenosine 5'-phosphosulfate metabolism; 3'-phosphoadenosine 5'-phosphosulphate metabolic process; 3'-phosphoadenosine 5'-phosphosulphate metabolism; 3'-phosphoadenylyl-sulfate metabolic process; 3'-phosphoadenylyl-sulfate metabolism; adenosine 3'-phosphate 5'-phosphosulfate metabolic process
Parent terms: is a sulfur compound metabolic process; is a purine ribonucleotide metabolic process; is a purine ribonucleoside bisphosphate metabolic process; is a oxoacid metabolic process
Child terms with annotated genes: 3'-phosphoadenosine 5'-phosphosulfate biosynthetic process (2)
